Organism: Homo sapiens
Source: Human Phenotype Ontology gene annotations

Genes with this phenotype in their diseases (36):
- ADA2 (adenosine deaminase 2): Diamond-Blackfan anemia (ORPHA:124, very rare)
- BLM (BLM RecQ like helicase): Bloom syndrome (ORPHA:125, occasional)
- EPCAM (epithelial cell adhesion molecule): Lynch syndrome (ORPHA:144, occasional)
- GATA1 (GATA binding protein 1): Diamond-Blackfan anemia (ORPHA:124, very rare)
- HEATR3 (HEAT repeat containing 3): Diamond-Blackfan anemia (ORPHA:124, very rare)
- KRAS (KRas proto-oncogene, GTPase): Lynch syndrome (ORPHA:144, occasional)
- MLH1 (mutL homolog 1): Muir-Torre syndrome (OMIM:158320); Lynch syndrome (ORPHA:144, occasional)
- MSH2 (mutS homolog 2): Muir-Torre syndrome (OMIM:158320); Lynch syndrome (ORPHA:144, occasional)
- MSH6 (mutS homolog 6): Lynch syndrome (ORPHA:144, occasional)
- PIK3CA (phosphatidylinositol-4,5-bisphosphate 3-kinase catalytic subunit alpha): Lynch syndrome (ORPHA:144, occasional)
- PMS1 (PMS1 homolog 1, mismatch repair system component): Lynch syndrome (ORPHA:144, occasional)
- PMS2 (PMS1 homolog 2, mismatch repair system component): Lynch syndrome (ORPHA:144, occasional)
- RPL11 (ribosomal protein L11): Diamond-Blackfan anemia (ORPHA:124, very rare)
- RPL15 (ribosomal protein L15): Diamond-Blackfan anemia (ORPHA:124, very rare)
- RPL18 (ribosomal protein L18): Diamond-Blackfan anemia (ORPHA:124, very rare)
- RPL26 (ribosomal protein L26): Diamond-Blackfan anemia (ORPHA:124, very rare)
- RPL27 (ribosomal protein L27): Diamond-Blackfan anemia (ORPHA:124, very rare)
- RPL31 (ribosomal protein L31): Diamond-Blackfan anemia (ORPHA:124, very rare)
- RPL35 (ribosomal protein L35): Diamond-Blackfan anemia (ORPHA:124, very rare)
- RPL35A (ribosomal protein L35a): Diamond-Blackfan anemia (ORPHA:124, very rare)
- RPL5 (ribosomal protein L5): Diamond-Blackfan anemia (ORPHA:124, very rare)
- RPL8 (ribosomal protein L8): Diamond-Blackfan anemia (ORPHA:124, very rare)
- RPL9 (ribosomal protein L9): Diamond-Blackfan anemia (ORPHA:124, very rare)
- RPS10 (ribosomal protein S10): Diamond-Blackfan anemia (ORPHA:124, very rare)
- RPS15A (ribosomal protein S15a): Diamond-Blackfan anemia (ORPHA:124, very rare)
- RPS17 (ribosomal protein S17): Diamond-Blackfan anemia (ORPHA:124, very rare)
- RPS19 (ribosomal protein S19): Diamond-Blackfan anemia (ORPHA:124, very rare)
- RPS20 (ribosomal protein S20): Diamond-Blackfan anemia (ORPHA:124, very rare)
- RPS24 (ribosomal protein S24): Diamond-Blackfan anemia (ORPHA:124, very rare)
- RPS26 (ribosomal protein S26): Diamond-Blackfan anemia (ORPHA:124, very rare)
- RPS27 (ribosomal protein S27): Diamond-Blackfan anemia (ORPHA:124, very rare)
- RPS28 (ribosomal protein S28): Diamond-Blackfan anemia (ORPHA:124, very rare)
- RPS29 (ribosomal protein S29): Diamond-Blackfan anemia (ORPHA:124, very rare)
- RPS7 (ribosomal protein S7): Diamond-Blackfan anemia (ORPHA:124, very rare)
- TGFBR2 (transforming growth factor beta receptor 2): Lynch syndrome (ORPHA:144, occasional)
- TSR2 (TSR2 ribosome maturation factor): Diamond-Blackfan anemia (ORPHA:124, very rare)

Phenotype: Malignant genitourinary tract tumor
The presence of a malignant neoplasm of the genital system.
Identifier: HP:0006758
Synonyms: Malignant genitourinary tract tumour; Malignant GU tract tumor; Malignant GU tract tumour
Parent terms: is a Neoplasm of the genitourinary tract
